Organism: Homo sapiens
Source: miEAA, miRPathDB GO Biological process mature

microRNAs (6):
hsa-miR-135a-5p, hsa-miR-138-5p, hsa-miR-144-5p, hsa-miR-199a-5p, hsa-miR-203a-3p, hsa-miR-26b-5p

microRNA set: cellular response to angiotensin
